# common variable immunodeficiency 12

Organism: Homo sapiens
Source: Rat Genome Database disease ontology annotations
Evidence codes: IAGP association of genotype and phenotype

A common variable immunodeficiency that is characterized by recurrent infections and associated with hypogammaglobulinemia and that has material basis in heterozygous mutation in the NFKB1 gene on chromosome 4q24.

Genes annotated directly (2):
- NFKB1 (nuclear factor kappa B subunit 1): IAGP from ClinVar; IAGP from OMIM; IAGP from ClinVar PMID:16199547; 3 more
- NFKBID (NFKB inhibitor delta): IAGP from ClinVar

Identifier: DOID:0081154
Synonyms: CVID12; NFKB1 deficiency; NFKB1-RELATED CONDITION; NFKB1-RELATED DISORDERS
Parent terms: is a autosomal dominant disease; is a common variable immunodeficiency
